microRNA set: CTD-2291D10.4
Species: Homo sapiens
Database: miEAA, NPInter mature

microRNAs (13):
- hsa-miR-182-3p
- hsa-miR-23c
- hsa-miR-23a-3p
- hsa-miR-190b-5p
- hsa-miR-27b-3p
- hsa-miR-190a-5p
- hsa-miR-7-2-3p
- hsa-miR-425-5p
- hsa-miR-23b-3p
- hsa-miR-96-5p
- hsa-miR-130a-3p
- hsa-miR-1271-3p
- hsa-miR-216a-3p
